# IMMT

Organism: Homo sapiens
Source: miEAA, miRTarBase mature

microRNAs (4):
hsa-miR-652-3p hsa-miR-615-3p hsa-miR-17-5p hsa-miR-34a-5p
